Organism: Homo sapiens
Source: Enrichr library Rummagene transcription factors
Set type: gene sets mined from supplementary tables of open-access papers
Resource: https://rummagene.com/

Genes (11):
YWHAQ YWHAB YWHAG YWHAZ TTK WEE1 TGFB1 YWHAH TGFB2 ZBTB17 TGFB3

Gene list: PMC9660249-DataSheet 1.docx-7-TFDP2 TFDP2
Study: PMC9660249
